# MP:0003048 abnormal cervical vertebrae morphology

Organism: Mus musculus
Source: Enrichr library MGI Mammalian Phenotype 2017
Set type: genes associated with a phenotype

Genes (50):
Pdgfra, Hoxd1, Fgfrl1, Ski, Rpl38, Setd5, Psip1, Twsg1, Dll3, Dmrt2, Sox5, Hoxd3, Myf6, Gdf11, Acvr1, Hoxa6, Hoxa4, Tbx15, Fgfr3, Pkdcc, Mesp2, Zfp287, Hoxb4, Bmp5, T,
Rpgrip1l, Nkx3-2, Hoxd4, Cacna1s, Myf5, Hoxb, Rai1, Tbx1, Slc29a1, Ripply1, Rarg, Kat6a, Tbx6, Hoxa5, Msgn1, Mbtd1, Nell1, Hyal2, Mllt3, Foxc1, Idua, Kmt2a, Hoxa3, Pax1, Ltbp3
